# GO0006414 translational elongation

Organism: Mus musculus
Source: miEAA, miRWalk GO mature

microRNAs (5):
- mmu-miR-125b-5p
- mmu-miR-149-5p
- mmu-miR-7b-5p
- mmu-miR-17-5p
- mmu-miR-9-5p
